# regulation of ribosomal large subunit export from nucleus

Organism: Saccharomyces cerevisiae S288C
Source: Gene Ontology annotations
Aspect: biological process
Evidence codes: IMP mutant phenotype

Any process that modulates the frequency, rate or extent of ribosomal large subunit export from nucleus.

Genes annotated directly (1):
- RSP5 (NEDD4 family E3 ubiquitin-protein ligase): involved in, IMP PMID:14608372

Identifier: GO:2000203
Synonyms: regulation of ribosomal large subunit export from cell nucleus; regulation of ribosomal large subunit export out of nucleus; regulation of ribosomal large subunit transport from nucleus to cytoplasm; regulation of ribosomal large subunit-nucleus export
Parent terms: is a regulation of ribosomal subunit export from nucleus
Regulates: regulates ribosomal large subunit export from nucleus
